Disease: Atrioventricular Septal Defect 3
Species: Homo sapiens
Database: Rat Genome Database disease ontology annotations
Identifier: DOID:9007136
Synonyms: AVSD3
Parent terms: is a atrioventricular septal defect
Evidence codes: IAGP association of genotype and phenotype

Genes annotated directly (1):
- GJA1 (gap junction protein alpha 1): IAGP from ClinVar PMID:12457340; IAGP from ClinVar PMID:25741868
